# hematologic cancer (part 1 of 2)

Organism: Homo sapiens
Source: Harmonizome dataset DISEASES Text-mining Gene-Disease Association Evidence Scores
Set type: disease
Association: gene-disease associations from automated text-mining of biomedical literature
Measurement: association by text-mining

An immune system cancer located_in the hematological system that is characterized by uncontrolled cellular proliferation in blood, bone marrow and lymph nodes. (Human Disease Ontology, DOID_2531)

Genes (4253):
CD34 FLT3 CD5 CD19 BCR BCL6 CD33 ABL1 CD38 JAK2 CD4 CD7 NCAM1 ASRGL1 TP53 NPM1 RARA CD79A RUNX1 CSF2 IL2 CCND1 ALK CD22 CASP3
BAX BCL2L1 FUT4 B2M IL3 IFNA1 ETV6 AKT1 PAX5 BCL2 IL6 EVPL FER IGH ABCB1 ANXA5 HRAS CD40 MYC CSF3 STAT3 IL2RA MPO WT1 HDAC9
DNTT IGHV5-51 THPO TAL1 TCF3 HOXA9 HLA-C MYH11 MALT1 TIA1 SMUG1 CR1 ITGAM NOTCH1 CASP8 HOXD9 IRF4 RUNX1T1 PBX1 NUP98 PML PAX2 CDKN2A MTOR TET2
TCL1A SRC TNF CD52 BCL2L11 ZBTB16 PDLIM7 GZMB HLA-A BIRC3 THY1 LYZ BCL10 BIRC5 XIAP MEIS1 LYN CASP9 TNFSF10 MYB IKZF1 PARP1 PTPRC RARS1 JUN
CHL1 ALPP SYK ALPG ALPL LMO2 ACP3 KMT2A CD40LG ATM KRAS DNMT3A MPL B3GAT1 NRAS IDH1 ASXL1 FIP1L1 H3-3B H3-3A TFRC H3-7 CD44 CD79B CRKL
ALB CD80 ICAM1 CD68 JAK1 DCK FASLG PTPN11 BTK PRF1 CD86 IL4 MLLT1 CXCL12 PDGFRA IFNA2 IDH2 REL AGO2 LCK CCND2 TRAC CSF3R HSP90AA1 EZH2
CDA BCL3 ADA CD9 MDM2 AICDA BAALC HLA-B PDGFRB CBL MAEA CNTN5 CD27 ITGAL JAK3 CDKN1A TGFB1 NUP214 ITGA4 SLC35B2 TNFSF13B TOP1 GATA2 SH2D1A ABCG2
IGHV1-2 FN1 CD37 MECOM DHFR FGFR1 FOXP1 DNMT3B PRAME CCND3 CD58 TNFRSF8 ITGA5 CENPV SDC1 CSF1R IL1B ELL FGFR3 NFKBIA ARHGEF1 ITGB3 IL7 TARP CDKN1B
IVL KLRK1 ASNS IGHV3-9 MNX1 GRB2 CEBPE TLX3 FXYD5 PIGA PRDM1 VEGFA PTEN MYO1G CCR7 CBFA2T3 CCL3 IGHV4-39 KITLG CXCL13 FOXP3 STAT1 FOS TPMT ABCC3
LYL1 DEK ITGAE RFXANK HSPA4 PREB BCL11B CRP IL10 F3 SPI1 STAT5B TIAM1 CDKN2B IGHV3-30 PNP PIM2 DIABLO NR3C1 CDK4 CD24 HBZ F2 PHYH CREB1
FLT1 TLX1 CDK2 MLLT3 BIRC2 MN1 TYMS CD83 SERPINC1 IGLV7-43 GSTA1 EBF1 GSTA2 HDAC1 BMI1 GSTA4 GSTA3 RB1 MTHFR IGHV4-34 H2AX RAG2 FADD VIL1 NT5E
ZHX2 CRLF2 CXCR5 CD74 PCNA EPO MAF PTHLH GSTT4 IGF1 GSTT1 F8 FGF2 DNMT1 IL1A FTH1 FTL POU2AF1 TNFSF8 CD8B GPR15 AFF1 OAT CREBBP MCL1
DOT1L IL6R STAT5A SOX11 ETS1 CDK6 CARD11 MMP9 SLC22A1 VAV1 ITGA2B MAPK8 RELA EPOR SCYL1 TMEM132D TF CD69 GSTM1 AIFM1 KMT2B PTPN3 KIR3DL2 MLLT10 FGF19
XBP1 KIT CXCR4 TNFRSF11B FBXW7 GPR162 TK1 CCNB1 ERVW-1 EIF4EBP1 KAT6A MAP3K20 DKK1 IL15 GFI1 CD59 HYLS1 MIR223 HOXA10 IRF8 VCAM1 CADM1 PTPA CNTN2 LMO1
CD2 APAF1 CD177 KIR2DL1 CHEK1 MIR17 MRTFA RAG1 CSF2RA CXCL9 MLF1 VWF PRKN GAB2 PRKDC MKI67 CALR CTRL TXN CASP2 MAFB SIGLEC10 CAT CRBN SELL
IGHV3-21 SRSF2 BCL11A KLRD1 TERT RPS6KB1 AURKB FPGS HOXB4 GCSAM CD36 TYK2 CDK1 FCER2 GSTP1 RELB LEF1 MLLT6 CCR5 CD70 RAC1 TYRO3 RNASEH2A IL11 BECN1
BLNK TRAF3 PIM1 NF1 LTA PF4 EP300 GLIS2 SP100 CARTPT EGR1 RAC3 TNFRSF1A SH3GL1 SCARB2 IRF1 EIF4E WDR5 HLA-G PIDD1 CD96 CARS1 KLRC1 SETBP1 FYN
LPO SLC5A7 HBA1 PPBP CILK1 TNFSF11 RGMA HBA2 MMP10 XPO1 PTH CXCR3 SKP2 RBPJ MVP HOXD13 GUSB HCK DAPK1 NAAA CCL17 ENO2 SCARB1 CARD17P ARID5B
NCR1 DACH1 TLR9 CLEC12A ACTB CD200 RAD51 BACH2 ACTG1 VAPA ABCC1 HPRT1 FCGR1A RBBP5 TNFRSF1B STAT6 INPP5D IL7R MTAP XRCC6 CD48 CTLA4 ZNF185 HDAC3 PROM1
H2AC20 H2AC18 H2AC19 DLEU2L ITGAX CD163 SOD2 ABL2 ELANE TRAF1 JUND PTPRD CCNA1 P2RY8 SOCS3 PBX3 CKS1B PTPN12 PTPN6 IGHV1-69 MYD88 RBM15 HDAC4 KLF10 SEPTIN6
MMP2 IFNG IL5 MAPK3 MS4A1 CDK9 GADD45A ARHGAP45 NUMA1 PSMA7 U2AF1 FGR ASH2L CLLU1 NCOA2 EIF2AK3 IGF1R MX1 C1QBP PLK1 SLC29A1 ID4 ANK1 BGLAP TNFSF9
TNFAIP3 CD55 DAXX IRF6 PLEK CXCL8 GAPDH DDIT3 RAPGEF1 NOTCH2 MAG FAS KMT2E GP1BA PLG FES PGM1 KDR CXCL10 IL9 PLCG1 DDX10 C19orf48P CRK RUNX2
NOTCH2NLA SH2B3 SKP1 MMP11 IL2RG GNG8 ERBB2 CD72 MIR21 NFKB2 NCOR1 PTGS2 SERPINA9 MAGEC1 BRD4 DHDH CDC25A HLF HDAC6 ESR1 TRIM37 MUC1 G6PD BCL2A1 CYP1A1
CD276 EGFR IFNA21 CDKN2C ITGA2 VIM CD247 CALM1 THBD CCR1 ATR TNFRSF13C HPR IFNA17 SLC6A7 ITK LGALS7 LGALS4 HLA-DRB1 NFKB1 LCP2 FCGR3A PRTN3 GMPS HP
DECR1 PGK1 LIG4 RET TAL2 S100A9 MIB1 FANCL CD81 LTF RASGRP1 GPX1 BCL9 SERPINF2 GATA3 ELN ANXA2 CDC42 TOP2B TSPO ITGB2 DNAH8 LGALS1 ZMYM2 TRIB2
SHMT1 CSN1S1 HPSE CTSG BIK NFAT5 MSI2 DOK1 PSMB5 TERF1 CCL22 ETS2 PROS1 MX2 PHF6 RPN1 HOXB8 SUZ12 MCF2 RIPK1 ATL2 MNDA IGKC MATK HDAC2
CALCA GGH ELL2 XRCC1 ANG YY1 MAPK14 CDR2 H4C3 H4C2 H4C1 H4C6 H4C5 H4C4 H4C12 H4C11 H4C9 H4C8 H4C15 H4C14 BCOR NT5C2 MACROD1 CASP7 SOCS2
TNFRSF10B H4C13 H4C16 AURKA TCL1B OSTC PICALM AFF4 CISH CR2 SLC3A2 RANGAP1 ENDOG SUMO1 TBX21 COLEC10 IRF2 IMPDH1 ALOX5 SERPINH1 FSCN1 ODC1 PMAIP1 CD6 SEPTIN5
NFE2 NUMB NSD2 TRIB1 HOXA5 HDAC11 SETD1A F5 KIR2DL3 SOX4 NGFR INA PRDM16 GPX5 MICA MTR GPX4 CALM3 CALM2 LONP1 KAT2B ICAM3 SPIB GFI1B CD47
MET IFNB1 EWSR1 CEACAM8 DLEU1 ERAS INS KDM6A PDGFB BST2 RUNX3 SMARCA2 CDC25C FSCN3 SUV39H1 HDAC10 ABCC4 ANPEP IGHJ6 CLTC SALL4 PGM3 CD99 AKAP13 HMGA2
HLA-E ATIC FGF1 SULT2B1 NOMO1 NOG BMF LAMP1 SBDS POMC HDC FANCA CCL19 HMMR CSF1 CDH1 HIF1A MAPK1 BCL2L10 BAD FHIT JAG2 CASP8AP2 SST MLH1
MME TRAF6 AKAP17A CD1D RAC2 FSCN2 GLB1 ARHGAP32 CCL2 SP140 ITGB7 SIRT1 HLA-DRB4 RASA1 CLEC4C MTRR CNST JUNB CDR1 GATA1 KDM1A XRCC3 IL1RN PIM3 SFRP2
PSIP1 SET USP42 CIITA IGKV2-30 CD226 IGKV1-39 BID SRF ID2 BAK1 KIR3DL1 IKBKB VDR HBG2 FGFR1OP2 ATF4 HOXA6 ERF PI3 ERCC2 UGCG ULBP1 TLR4 CDAN1
TPM3 LGALS3 TOP3A SELP NUP153 ICAM2 CASP10 ROR1 MSH2 FANCC BBC3 POMP HOXA4 HCLS1 AXL SMO ANGPT2 FANCD2 CTSC MAPK9 COL18A1 PRIMA1 FCGR2A JAG1 IGKV3-20
NSG2 SETD2 PIK3CD GZMA ATG7 IL3RA GYPA DLL1 CCR6 EIF3A CFLAR H2AB2 CASP4 ADK H2AB1 SPP1 MAML1 TCF12 CD63 SEPTIN9 EIF2S1 PBX2 AHCY MRE11 TIMP1
HMOX1 RPS14 ATG5 PRL STMN1 KLHDC8B PKM FCGR2B RAD50 HPGDS CRNN SP1 PPARG DAP MAP4 ID1 FUS CD3D CD14 PASD1 ASB2 ELF4 CDX4 LDHA MGP
SRGN FKBP4 AFP ERG PXN HDAC8 ZNF384 SLC29A2 SLC19A1 CD1A ABO LAT GLS GOT2 CCL21 MUM1 CDKN2D PPIG TCN1 RPS6 H2AC14 H2AC7 SOCS1 H2AZ2 AFDN
GGT1 MACROH2A2 GOT1 AHI1 H2AJ H2AC12 GCNT1 NBPF10 AMD1 H2AC17 EPS15 IL21 VEGFC SPHK1 CCNA2 RFC1 CYGB BRCA2 CCL4 SELE CDKN1C MIR146A H2AC8 H2AC4 BRCA1
NFATC1 SAA1 RANBP17 MACROH2A1 FCRL4 PTER CD1C MSH6 H2AC11 MYBL1 CHIC2 MTX1 NQO1 MAPRE2 CD3G HOXB7 ATP12A ATP4A FAXDC2 CYP2E1 GLS2 ZRSR2 SMARCA4 CCL5 MAGEA3
RAP1GDS1 TLR7 ULBP2 KIR2DL2 GCNT4 LAT2 TRAF5 GYPC HEMGN OSM BUB1B SPN SPA17 BCL7A HLA-DPB1 S100A10 SHMT2 KLRA1P RCC1 USP7 DICER1 CEBPB EAF2 NUMBL NRP1
LIG3 NR3C2 CCR3 LY9 SLC2A1 LEP SFRP1 MYCN CASP6 HOXB3 CCR4 XAF1 SFRP5 DCTD LTK MLLT11 PLAU INSR ANGPT1 ABCB9 CD8A ERN1 MYEOV AR CIB1
SLAMF1 GSK3B TTR ANXA1 KAT5 CEACAM6 GLI1 ZNF521 BDNF PGRMC1 DTX1 MGAM NOL4L USHBP1 BAG1 TNS1 KLF4 CXCR1 MBTPS1 SNAP23 WDR76 CD46 MADCAM1 CYP26A1 SLAMF7
HECA THRA PPEF1 F10 PLCG2 LIG1 WEE1 DPY30 MSC ITGB1 ID3 FMOD EML4 BAG3 CD3E PLVAP CABIN1 CD274 SRI HIC1 WNT3A KRT38 MAGEA1 CCL13 HAMP
CBFA2T2 MIR19A RHD CRYZ NOTCH4 PDCD5 HSPA9 ACE DGUOK FCRL5 CDX2 SERPINB9 AHR LRPAP1 UCHL5 STAT2 RPSA SIAH1 FRAT1 BIRC7 CYP3A4 PLAT SMAD3 NECTIN2 BNIP3
LY6E IDO1 POU2F2 TCN2 MMUT RAD21 STIL PTK2B WWOX RRM1 BUB1 TNFRSF10A PKLR DMBT1 BANF1 HAX1 CYP2B6 TBL1XR1 XPR1 IBTK LSP1 ELL3 LORICRIN IRF3 CD28
MIR10A PPP1R15A CD207 CRLF1 NPTN SETD1B HNF4A CUX1 CMA1 FOXO3 FLI1 NGF TYMP NFKBIB GADD45B BST1 SRM GSR FKBP5 ATF6 FCMR SELPLG PCSK5 PIAS3 HOXA11
COLQ BATF IL13 ITGA6 F7 HLA-DQB3 EPHA7 BAGE2 SUMO2 MAP3K14 SYP SMAD4 PRRC2A PHF23 ZC3H12D CBX8 NME2 WARS1 SIRPA KLRC2 SETD7 TFG UBE2H APPL1 ITPA
PDCD4 RASGRP4 SCGB1D1 ASPNAT BBOX1 VPREB3 RXRA RMDN2 MERTK CDC37 TNFRSF14 P2RX5 HRK MGMT GML IGFBP3 SMAD5 CTSB TUBA1A APRT PLS3 SF3B1 RCSD1 ZBTB20 FOLR2
CCNG2 SFRP4 PDCD1 TG LIFR CTCF IGFBP2 MIXL1 MYCL STAP2 CEBPD P4HB ASXL2 CYLD BMP2 CHMP5 HSF1 ZKSCAN7 HSP90B1 CT45A1 DNAJC2 MAP2 SEMG1 IGHJ3 HOXA13
SEBOX PRRX1 NUDCD1 CXXC5 MEN1 IRAG2 ATF5 IGLV2-8 DUSP22 GPR176 SMARCB1 WNT16 F2R ZAP70 IGKV1D-42 KLRB1 NDUFB9 YARS1 NSMCE2 NDUFAB1 TGFBR2 ADAMTS2 HMGB1 ADAM29 DGCR8
LPL TET1 LYAR PLK2 CDK7 DNA2 TOP2A DDIT4 RAP1A TRADD RNASE1 PIK3CA FOXO1 SPEN MDM4 ZMYM3 CCNE2 ISG20 GYPE PGR RNF4 CAMLG DNAJA1 MIRLET7B ZNF423
BCL2L2 TPM4 TNFRSF18 NAV3 APP TINF2 EFNA5 CP CD53 TP73 NME1-NME2 MTCP1 C5AR1 TENT5C MICB AVP HSPA5 HEXIM1 PPP1CC MAGEA4 CLEC2B NUCLEOLIN TOM1 IKZF3 SATB1
KLK3 GSTM2 SLCO1B1 HABP4 MIR221 NMU CLEC10A TAC1 CANX KAT6B DERL2 KLRC3 CEP43 GGT2P USP14 PRDX5 MNT MYCBP MEF2C SSX1 FOXM1 PMEL SUMO3 FEN1 RBSN
TPP2 BRPF1 HOXC8 TCTA ABCA3 ANXA8 AVEN TLR2 HTRA2 CXCR2 CCR8 XRCC4 ZFPM1 P2RX7 MCRIP2 TLE4 SMAD2 BMP4 PRODH IRF7 POLDIP3 PLA2G1B MRPS7 HOXC13 EPHX1
SSBP2 EAF1 JARID2 HIPK3 DUSP16 HIP1 THBS1 YBX1 TNFRSF9 POLL BLK RHCE TLR1 DLX4 OAF NOTCH3 HOXA2 CTAGE1 IL18 CD160 COPA FCRL1 IGF2 UEVLD NBEA
TLE1 CEBPG SENP1 NPRL3 DDX43 HSPD1 HLA-DRB5 USP18 NELFCD ZNF77 SLC22A16 PCBP2 PPP2CA FCRLA DROSHA TIMP2 ULBP3 BLVRB CBFB BCL2L12 SQSTM1 RAD52 MEF2D CLEC3A ABCC2
CTSD FGF7 CTSA SLC20A2 GSN IGLV3-10 FMNL1 SSX2IP WIF1 PIK3R1 PEBP1 FANCF PNMA2 MLF2 PTK7 PTPRJ FBL MGAT5 TPH1 GNA13 CYCS GDF15 CKAP2 PDE4B CYP2C9
FOXO4 LOX HSPA8 NFIA GCNT2 WNT5A POT1 PDCD2 FBLL1 CCR2 DAPK2 PRMT1 JCHAIN CCL27 MDFI CD209 LEPR NSD3 SIN3A CSK ABCB6 HAVCR1 ZNF10 PLAUR UNG
SWAP70 CST3 NKX6-2 GADD45G LATS2 FRZB HNRNPA1 MSH3 BIRC6 MLANA CEBPZ DDR1 SERPING1 SEMA4D RIN1 IPO4 BSG PPP1CB CDH5 USO1 H2BC7 H2BC4 CCNT1 SEPTIN11 CNR1
RARB TLR3 LATS1 GJB2 PPP1CA CDH13 CYP2D7 CRADD RNF31 PAK1 PDE7B FLT4 ICOS MMD MDC1 AKR1C3 PKN1 CDC20 MCM2 ITGAD CD244 PBK GBA1 MPIG6B ABCB4
HLA-DMA PARP9 CA12 MYBL2 CCL20 TFPI SNAP91 ENO1 CHMP2A GNRH1 TACC3 CYP2D6 PTGDS CSNK1G3 CYP2C19 TYR RGS1 ISG15 TARS1 ADCY2 LDHC VENTX ADAM17 MAPKAPK2 HNRNPK
DDB1 MIR222 CD82 NBN PLEKHA2 LCN2 LAP3 LDB3 UBE2N PER2 FOXP2 BRD2 TNFRSF17 IL17A DNASE1 UMOD ERCC1 BIRC8 FASN SRSF1 DFFB NR4A3 NFKBIE TAF15 IMPDH2
HBB PDE4A SETMAR PRMT5 PAG1 SHH MKNK1 MBP SKAP1 PPP2R5C RARG ZFP36L2 AKT2 EEF1A1P6 RNASE2 CTAG2 VAV2 IL22 CCNH CSN2 EPHB4 ETV7 GPRC5D PLAGL2 TRIM24
TPT1 TAP1 EEF1A1 TRIM13 TRIM27 LILRA6 RPL12 TP63 RPTOR HSD11B2 TAT GPI NAT8 MAP1LC3B FBXL20 REV3L FXYD3 SERPINE1 NFIB KRT20 HGS MAZ ING1 FAM120C DLK1
NPAT SIRT2 TMEM11 PLXNA1 CBS NDUFA5 IL4R EBF2 IGHV4-59 NFATC2 TRO CTNNA1 PTPN2 TNFRSF11A MIR93 HPX ATF3 PKNOX1 PTS CCDC88C SARS1 HLX NKX2-5 ZBTB25 NLRP4
KBTBD11 SPTA1 PPP4C CHGA DDX6 SP7 LY75 IL1RAP GZMM EIF2AK4 ZFP36L1 BLZF1 ESPL1 POLR1G STAT4 ADSS2 PRC1 GJB6 TICAM2 FDPS ALDH1A1 GAS6 GLI2 ZNF496 MB
NCKIPSD GART ARHGAP26 PSMA5 IGHV3-7 CUL4A EPX PTTG1 MIR22 RPL22 IGHJ4 CXCL14 POGZ GTSF1 YES1 LAG3 CENPF HMGA1 HDLBP PPP5C MAPT DAZAP2 ACHE SAMSN1 IL9R
IL16 DDX19B MTHFD1 MTSS1 CD84 FCER1A FEV NANOG MAP3K12 CIAPIN1 H1-2 MCM7 RBBP4 CYBA PHB1 MYOG MIR212 GNA15 CDC25B RASA4 INPPL1 PLSCR1 SREK1 BCORL1 MIR145
HBE1 MIRLET7D PDE3B CD200R1 ZFYVE19 IKZF2 SERPINB6 THEM4 DUSP2 UGT1A1 SORBS1 ERCC5 BCL6B MBOAT2 FGFR2 CDC7 HOXC11 DCT KNL1 PPP2CB BEX2 MAML2 AGAP2 TASP1 MIR96
SLITRK1 IARS1 PPP6C PRDM12 PRLR MAP2K3 NFE2L2 DKK3 RAD17 SCN4A MAP4K5 EGR2 SMPD2 AMH LITAF PTPRK C11orf68 SERPINB1 UHRF1 MIRLET7C CT45A2 CT45A3 PEG10 CA2 HGF
GFAP DAZAP1 RIGI HSPA4L IFT122 STYK1 CELA2A LGALS7B FBXO17 CHPF CDH2 RHOB PCNT ANXA6 RNASEL CCNC HNRNPL PMS2 FZD9 ANXA7 BMP6 MYOD1 TXNIP TEK EOMES
FGF6 CPEB1 PRAM1 CD1B SERPINA1 MTDH ZNF7 MAP2K4 RPL34 CREM IGHA1 NAB2 DDX18 BRD1 CCNE1 PPP3CC PVR KCNG1 TNFRSF13B PUM3 MMP1 ARHGEF12 TCHH PTCH1 DTYMK
HNMT ITPR1 DUSP7 PPP3CB CAV1 TP53INP1 IFNLR1 PTPN1 NCOR2 TLR8 PDCD1LG2 FRAT2 PPAT NUP155 ELF2 MDK CEP170B SPRYD7 PLD2 SLCO1B3 TCL6 CHEK2 SPAG9 CDK5 SERPINA4
KIR3DL3 DPYSL5 VCL ATRX ITPR3 AATF AKTIP IBSP TSN GOLGA7 PPP3CA NUP88 RAE1 DEPTOR MCTS1 SETD3 FUT2 CTSS HK1 HMGCR SH3D19 RRM2 POLI EML1 CHKA
CREBL2 IGLJ2 IGHD3-10 CCNG1 NBPF8 MAP2K1 HBEGF CDT1 WNT2B TGFB2 PRMT2 BCL2L14 ST3GAL2 LDB1 ROCK1 NRIP3 UGT2B17 CASP5 H2BC26 SMC1A VPS45 NAMPT H2BC18 PINX1 FNBP1
PPP1R13L CCL25 FSTL3 MEIS2 MARK2 HNRNPU IGLV2-14 CNTN6 H2BC1 EMP2 H2BC5 H2BC9 NDUFS7 IGHJ5 IGKV1-5 ARNT CNOT6 KCNH6 TNC MSN PRKCZ CORO1A IRAK1 XRCC5 FGF4
LCOR GNA11 CD180 HCFC1 PFN2 RASSF1 TLR6 PTPN13 PPT1 MYL9 RPS6KA5 IFIT2 DRC9 IGLV5-52 TGM2 RING1 MKNK2 PDIA6 EZR S100A6 TNFRSF25 CD1E PER1 MRTFB DLL4
SPACA3 TPX2 PTMS SIGLEC7 ZYX HNRNPC NOP2 IL32 IL2RB TSPAN7 ARHGAP20 DUOXA1 S1PR2 LTBR SAMD9L CTNNB1 TSLP HK2 TSC22D3 PCDH10 ZNF382 ADAM10 TMED5 RPS6KB2 PIK3C3
KRT7 ASF1B KCNH3 SLC17A5 WNT3 ENTPD2 FUT1 ARHGAP1 SOST E2F4 IGHV1-8 SKI MIR15B F12 IRS1 S1PR1 RANBP2 TESC RPS27A PLA2G2A MIF NCR3 PARP14 FURIN MALL
OPRK1 EPHA4 HSPA1B SOS1 ZEB1 CRABP2 SRSF7 LPXN CA1 ATN1 CYP2C8 MIR100 MARCKSL1 HSPH1 BLOC1S2 CRY1 ZBTB7A CYP1B1 FRYL GP9 LSS DYRK1A STAC MIR203A PIK3R2
FRS2 ASCC3 GLIPR1 HOXA1 NR0B2 NPS HOXB6 CFI ALLC KLHL2 NOS2 DIS3 IGHV3-13 VCP CDC34 PTPRG DSC3 ATG3 HMGB3 RYBP NFIL3 IGKV3-15 CDKL3 STAG2 ANKRD26
IGHV3-11 CALD1 BCL7C HSPA1A PPP1R14A IL24 KDM2B CHST2 CYP1A2 PLCB1 SLC5A5 OGG1 CIP2A EFNB2 CARD9 NDUFS2 RAD9A UTY GIPC2 WDFY2 CXCL5 GZMK WRN HOMER3 MRO
ZNF451 DNM2 MYO18A CTPS1 NKX2-1 TAF8 AHSG TPM1 ISM1 AK6 CCL18 RAP1GAP LMAN1 ROCK1P1 TBCE MARCKS HMGB2 DDX21 NFIX IGLV3-9 SRPK2 THOC5 SRRM1 GABARAP PDZD4
HMBS SPHK2 SYCP1 GIMAP7 BOK HLA-DMB NGDN H1-5 KIF11 SESN2 HOXC10 ARID1A RICTOR IFNA10 BAG6 SERPINA6 LMNB1 CSDE1 TNNT2 NTRK3 RAB8A CFAP90 AKAP12 CTBP1 SEZ6L2
NR4A1 FOXG1 HOXC4 A2M CMC4 FUT7 PPP1R12A GJB3 IL4I1 NES ILK HFE LAIR1 SNHG12 TMEM200C KDM3B TMEM200A TOX FRMD4B BEX1 GASK1B FAU HIPK2 LDHD PSG9
RORC PPL MAGT1 CAMK2B PSMD1 LAX1 BCL2L13 TMSB4X TWIST1 FECH MCAM IFIT1 HEY1 XPO6 PLD5 PTP4A3 RASGRP2 UBC RGPD1 ANKHD1 PCDHGA12 AFM ADAM3A H2BC6 H2BC8
H2BC10 ARHGDIB DPP4 GMNN PPP2R5E CYLC2 CFH ADORA3 DOCK8 HOXD4 EGLN3 TIE1 GPLD1 ST13 TADA1 PRKAR1A NOS3 CDC23 TMEM176A VIP SEPTIN10 CA13 RANBP1 TBX1 SAR1A
UGT1A6 GAS2 ART4 SERPINB10 IL31 MMP8 BTRC DCC ESYT1 TMPO EDNRB CCL8 MAX CCN1 HLA-DQB1 ZCCHC7 DDX47 RAP2B CD300LF TLK1 ARID3A TNFSF4 NOL3 ARHGAP18 PILRB
